# regulation of protein K63-linked ubiquitination (GO:1900044)

Organism: Mus musculus
Source: miEAA, GO Annotations indirect mature

microRNAs (6):
mmu-miR-693-3p, mmu-miR-338-5p, mmu-miR-149-5p, mmu-miR-181a-5p, mmu-miR-590-3p, mmu-miR-466f-3p
